Organism: Homo sapiens
Source: Human Phenotype Ontology gene annotations

Genes with this phenotype in their diseases (5):
- DSP (desmoplakin): Lethal acantholytic erosive disorder (ORPHA:158687, frequent)
- EDARADD (EDAR associated via death domain): ectodermal dysplasia 11A, hypohidrotic/hair/tooth type, autosomal dominant (OMIM:614940)
- GJA1 (gap junction protein alpha 1): Autosomal dominant palmoplantar keratoderma and congenital alopecia (ORPHA:1010, occasional)
- HOXC13 (homeobox C13): ectodermal dysplasia 9, hair/nail type (OMIM:614931, 1/1)
- JUP (junction plakoglobin): Lethal acantholytic erosive disorder (ORPHA:158687, frequent)

Further genes annotated to more specific terms (61):
GJB2, RECQL, PPP2R3C, POLR1B, POLR1C, ZBTB20, ANAPC1, RAG2, LSS, FRAS1, TTC7A, TWIST2, RIPK4, MAP2K2, HR, BRAF, PKP1, AR, AXIN2, GNRH1, TCOF1, EDA, SF3B4, RECQL4, SMARCA2,
APOE, LRP1, ALX1, POLR3A, KRAS, SPINK5, TP63, EPS8L3, NR5A1, ITGB4, GJB6, CWC27, MBTPS2, SNRPE, RAG1, KRT85, TBX3, PHGDH, ODC1, LTV1, POLR1D, FGF10, RNU12, CYP17A1, SOX18,
CDSN, UBE3B, DCLRE1C, PI4KA, ZMPSTE24, UROS, MAP2K1, KRT74, NECTIN4, CDH3, LMNA

Phenotype: Absent hair
Identifier: HP:0002298
Parent terms: is a Abnormal hair quantity
Child terms with annotated genes: Absent axillary hair (13); Absent eyebrow (40); Absent facial hair (44); Absent pubic hair (9)
